Organism: Homo sapiens
Source: Harmonizome dataset GO Biological Process Annotations 2023
Set type: biological process
Association: gene-biological process associations from curated gene annotations
Measurement: association by literature curation

Genes (9):
- ELAPOR2 (endosome-lysosome associated apoptosis and autophagy regulator family member 2)
- KLF7 (KLF transcription factor 7)
- KRT10 (keratin 10)
- KRT2 (keratin 2)
- MAFF (MAF bZIP transcription factor F)
- MAFG (MAF bZIP transcription factor G)
- NME2 (NME/NM23 nucleoside diphosphate kinase 2)
- SGPP1 (sphingosine-1-phosphate phosphatase 1)
- TMEM79 (transmembrane protein 79)

Gene list: regulation of epidermis development
Any process that modulates the frequency, rate or extent of epidermis development. (Gene Ontology, GO_0045682)
Link: http://amigo.geneontology.org/amigo/term/GO_0045682
